Gene list: embryonic heart tube development
Species: Homo sapiens
Database: Harmonizome dataset GO Biological Process Annotations 2025
Description: The process whose specific outcome is the progression of the embryonic heart tube over time, from its formation to the mature structure. The heart tube forms as the heart rudiment from the heart field. (Gene Ontology, GO_0035050)
Link: http://amigo.geneontology.org/amigo/term/GO:0035050
Set type: biological process
Association: gene-biological process associations from curated gene annotations
Measurement: association by literature curation

Genes (17):
ACVR1, APELA, CITED2, HAND1, IFT122, LOC102724023, MEGF8, MESP1, NDRG4, NKX2-5, NKX2-6, PITX2, RYR2, SOX17, SOX18, TBX2, TBX20
